GO term: spectrin binding
Species: Sus scrofa
Database: Gene Ontology annotations
Description: Binding to spectrin, a protein that is the major constituent of the erythrocyte cytoskeletal network. It associates with band 4.1 (see band protein) and actin to form the cytoskeletal superstructure of the erythrocyte plasma membrane. It is composed of nonhomologous chains, alpha and beta, which aggregate side-to-side in an antiparallel fashion to form dimers, tetramers, and higher polymers.
Identifier: GO:0030507
Parent terms: is a cytoskeletal protein binding; is a protein-containing complex binding
Aspect: molecular function
Evidence codes: IBA biological aspect of ancestor; IEA electronic annotation

Genes annotated directly (1):
- ANK1 (ankyrin 1): enables, IBA; IEA

Genes annotated directly: enables, IEA (17):
- USH1G (USH1 protein network component sans)
- ADD2 (adducin 2)
- SPTAN1 (spectrin alpha, non-erythrocytic 1)
- DMTN (dematin actin binding protein)
- DYNC1I1 (dynein cytoplasmic 1 intermediate chain 1)
- CAMSAP3 (calmodulin regulated spectrin associated protein family member 3)
- ANK2 (ankyrin 2)
- PTPRN (protein tyrosine phosphatase receptor type N)
- SPTBN4 (spectrin beta, non-erythrocytic 4)
- MYO7A (myosin VIIA)
- SLC26A5 (solute carrier family 26 member 5)
- GBP1 (guanylate binding protein 1)
- MYO10 (myosin X)
- SPTBN5 (spectrin beta, non-erythrocytic 5)
- CAMSAP1 (calmodulin regulated spectrin associated protein 1)
- CAMSAP2 (calmodulin regulated spectrin associated protein family member 2)
- PTPRC (protein tyrosine phosphatase receptor type C)
